Organism: Schizosaccharomyces pombe
Source: PomBase single-locus phenotype annotations

Genes whose perturbation gives this phenotype (1):
- sap1 (switch-activating protein Sap1): sap1delta137-254 (partial_amino_acid_deletion, Not assayed or wild type, Electrophoretic mobility shift assay data) PMID:7651412

Phenotype: altered DNA binding specificity
A molecular function phenotype in which a gene product that normally binds to a specific DNA sequence instead binds to a different sequence when a gene is mutated. The affected gene product may be encoded by the mutated gene, or by a different gene.
Identifier: FYPO:0003735
Synonyms: abnormal DNA binding specificity
Parent terms: is a abnormal DNA binding
